SLC20A2
Homo sapiens, miEAA, NPInter mature

microRNAs (120):
hsa-miR-16-2-3p, hsa-miR-548l, hsa-miR-107, hsa-miR-423-5p, hsa-miR-409-3p, hsa-miR-1301-3p, hsa-miR-3065-3p, hsa-miR-548k, hsa-miR-154-3p, hsa-miR-494-3p, hsa-miR-34a-3p, hsa-miR-4310, hsa-miR-484, hsa-miR-548d-3p, hsa-miR-877-3p, hsa-miR-744-3p, hsa-miR-146b-5p, hsa-miR-548n, hsa-miR-551b-3p, hsa-miR-181a-3p, hsa-miR-29c-3p, hsa-miR-559, hsa-miR-646, hsa-miR-624-3p, hsa-miR-128-3p,
hsa-miR-548t-5p, hsa-miR-548i, hsa-miR-520d-3p, hsa-miR-302c-3p, hsa-miR-21-3p, hsa-miR-424-3p, hsa-miR-493-3p, hsa-miR-3200-3p, hsa-miR-503-5p, hsa-miR-4275, hsa-miR-548b-3p, hsa-miR-449b-3p, hsa-miR-203a-3p, hsa-miR-381-3p, hsa-miR-449a, hsa-miR-3139, hsa-miR-149-3p, hsa-miR-342-3p, hsa-miR-195-3p, hsa-miR-548w, hsa-miR-548c-3p, hsa-miR-7153-5p, hsa-miR-7-2-3p, hsa-miR-150-3p, hsa-miR-15a-3p,
hsa-miR-101-3p, hsa-miR-1911-3p, hsa-miR-184, hsa-miR-145-3p, hsa-miR-513a-3p, hsa-miR-2054, hsa-miR-33a-3p, hsa-miR-656-3p, hsa-miR-410-3p, hsa-miR-27a-3p, hsa-miR-4271, hsa-miR-106a-3p, hsa-miR-590-3p, hsa-miR-548a-5p, hsa-miR-15b-3p, hsa-miR-223-3p, hsa-miR-29b-2-5p, hsa-miR-338-3p, hsa-miR-3143, hsa-miR-103a-2-5p, hsa-miR-582-3p, hsa-miR-16-1-3p, hsa-miR-466, hsa-miR-767-3p, hsa-miR-144-3p,
hsa-miR-1279, hsa-miR-28-3p, hsa-miR-600, hsa-miR-425-3p, hsa-miR-374b-3p, hsa-miR-181c-3p, hsa-miR-671-3p, hsa-miR-1283, hsa-miR-1228-3p, hsa-miR-617, hsa-miR-7-1-3p, hsa-miR-329-3p, hsa-miR-1262, hsa-miR-524-3p, hsa-miR-146a-3p, hsa-miR-34c-5p, hsa-miR-4328, hsa-miR-330-3p, hsa-miR-497-3p, hsa-miR-4307, hsa-miR-645, hsa-miR-4282, hsa-miR-587, hsa-miR-4676-3p, hsa-miR-548j-5p,
hsa-miR-340-3p, hsa-miR-653-5p, hsa-miR-450b-3p, hsa-miR-362-3p, hsa-miR-708-3p, hsa-miR-569, hsa-miR-6838-5p, hsa-miR-380-3p, hsa-miR-3154, hsa-miR-3155a, hsa-miR-548a-3p, hsa-miR-3163, hsa-miR-27b-3p, hsa-miR-655-3p, hsa-miR-139-3p, hsa-miR-1272, hsa-miR-300, hsa-miR-548h-5p, hsa-miR-592, hsa-miR-3148
